Organism: Homo sapiens
Source: Harmonizome dataset DisGeNET Gene-Disease Associations
Set type: disease
Association: gene-disease associations curated from genetic association studies
Measurement: genetic association by data aggregation from genome-wide association and other genetic association studies

Genes (10):
ERBB4, SCN1A, LOC102724428, SLC25A22, KCNQ2, SIK1, PIGA, SPTAN1, AMT, STXBP1

Set: Early Myoclonic Encephalopathy
Link: https://www.disgenet.org/browser/0/1/0/C0270855
